# mitochondrial mRNA catabolic process (GO:0000958)

Organism: Homo sapiens
Source: miEAA, GO Annotations indirect mature

microRNAs (146):
hsa-miR-7977 hsa-miR-548h-5p hsa-miR-612 hsa-miR-3652 hsa-miR-1-3p hsa-miR-3667-3p hsa-miR-5189-5p hsa-miR-8062 hsa-miR-559 hsa-miR-3529-5p hsa-let-7g-5p hsa-miR-1304-3p hsa-miR-652-3p hsa-miR-196b-5p hsa-miR-548ad-5p hsa-miR-4722-3p hsa-miR-98-5p hsa-miR-548c-5p hsa-let-7c-5p hsa-miR-744-3p hsa-miR-4726-3p hsa-miR-6847-3p hsa-miR-483-3p hsa-miR-6764-5p hsa-miR-4423-5p
hsa-miR-548j-5p hsa-miR-548as-5p hsa-miR-4257 hsa-miR-4252 hsa-miR-939-3p hsa-miR-3152-5p hsa-miR-6720-5p hsa-miR-6860 hsa-miR-136-5p hsa-miR-484 hsa-miR-4430 hsa-miR-548k hsa-miR-548b-5p hsa-miR-4465 hsa-miR-6849-3p hsa-miR-3155a hsa-let-7i-5p hsa-miR-548i hsa-miR-6513-3p hsa-miR-370-3p hsa-miR-33a-3p hsa-miR-1915-3p hsa-miR-1285-3p hsa-miR-1297 hsa-miR-548ae-5p
hsa-miR-4279 hsa-miR-4500 hsa-miR-4433a-3p hsa-miR-1976 hsa-miR-548w hsa-miR-6514-3p hsa-miR-27b-3p hsa-miR-646 hsa-miR-6727-3p hsa-miR-4451 hsa-miR-548aq-5p hsa-miR-4478 hsa-miR-548o-5p hsa-miR-6778-3p hsa-miR-6741-3p hsa-miR-548n hsa-miR-661 hsa-miR-548l hsa-miR-374a-5p hsa-miR-6847-5p hsa-miR-6734-3p hsa-miR-31-3p hsa-miR-374b-5p hsa-miR-26b-5p hsa-miR-24-3p
hsa-miR-202-3p hsa-miR-1247-3p hsa-miR-129-5p hsa-let-7e-5p hsa-miR-6893-3p hsa-let-7f-5p hsa-miR-548ar-5p hsa-miR-6501-5p hsa-let-7d-5p hsa-miR-379-5p hsa-miR-548au-5p hsa-miR-26a-5p hsa-miR-766-3p hsa-miR-6793-3p hsa-miR-4638-5p hsa-miR-8054 hsa-miR-3135b hsa-miR-6811-3p hsa-miR-4781-3p hsa-miR-548am-5p hsa-miR-5583-5p hsa-miR-6747-3p hsa-miR-4284 hsa-miR-548ab hsa-miR-5692c
hsa-miR-485-5p hsa-miR-548s hsa-miR-6512-3p hsa-miR-320a-3p hsa-miR-548bb-5p hsa-miR-1307-3p hsa-miR-4704-5p hsa-miR-548a-5p hsa-miR-383-3p hsa-miR-4772-3p hsa-miR-548d-5p hsa-miR-548ap-5p hsa-miR-3942-3p hsa-miR-3155b hsa-miR-4774-3p hsa-miR-3926 hsa-miR-548av-5p hsa-miR-499b-3p hsa-miR-6722-5p hsa-miR-155-5p hsa-miR-6890-3p hsa-miR-3163 hsa-miR-548ak hsa-let-7b-5p hsa-miR-3927-3p
hsa-miR-6838-3p hsa-miR-369-3p hsa-miR-877-3p hsa-miR-3129-3p hsa-miR-6884-5p hsa-let-7a-5p hsa-miR-3187-5p hsa-miR-5692b hsa-miR-6840-3p hsa-miR-6831-5p hsa-miR-214-5p hsa-miR-3929 hsa-miR-548ay-5p hsa-miR-3190-5p hsa-miR-409-3p hsa-miR-4458 hsa-miR-499a-3p hsa-miR-200b-3p hsa-miR-191-3p hsa-miR-153-5p hsa-miR-548y
